Set: Clubbed Fingers
Species: Homo sapiens
Database: Harmonizome dataset DisGeNET Gene-Disease Associations
Link: https://www.disgenet.org/browser/0/1/0/C0009080
Set type: disease
Association: gene-disease associations curated from genetic association studies
Measurement: genetic association by data aggregation from genome-wide association and other genetic association studies

Genes (86):
ABCA3, ACVRL1, ATP11A, ATRX, BMPR1A, CCDC39, CCDC40, CCNO, CD55, CDC45, CFAP298, CFAP300, CFTR, CYP2D6, DNAAF1, DNAAF11, DNAAF19, DNAAF2, DNAAF3, DNAAF4, DNAAF5, DNAAF6, DNAH1, DNAH11, DNAH5,
DNAI1, DNAI2, DNAJB13, DNAL1, DPP9, DRC1, DRC2, DRC4, DSP, ENG, ERCC2, ERCC3, FAM13A, FLNB, GAS2L2, GTF2E2, GTF2H5, HPGD, HYDIN, INTU, LRBA, LRRC56, MARS1, MCIDAS, MPLKIP,
MUC5B, NME8, ODAD1, ODAD2, ODAD3, ODAD4, OFD1, PARN, PSMB8, PTEN, PTH1R, RNF113A, RPGR, RSPH1, RSPH3, RSPH4A, RSPH9, RTEL1, SCNN1A, SCNN1B, SCNN1G, SFTPA1, SFTPA2, SFTPB, SFTPC,
SHBG, SLCO2A1, SMAD4, SMARCAD1, SPAG1, STK11, STK36, STN1, TCF4, TERT, ZMYND10
